transcription initiation from RNA polymerase II promoter (GO:0006367)
Danio rerio, FishEnrichr library GO Biological Process 2018

Set type: genes annotated to a Gene Ontology biological process

Genes (16):
ercc3, gtf2a2, gtf2e1, gtf2e2, med30, med6, polr2d, polr2g, polr2i, taf11, taf12, taf2, taf6, taf6l, taf7, zgc:114119
